# OLIG1 (oligodendrocyte transcription factor 1)

Organism: Homo sapiens
Source: ChEA3 tissue library, lung
Content: genes co-expressed with the factor in samples of this tissue

Co-expressed genes (300):
SCRT2, RP1-302G2.5, CPLX3, AC152010.1, OGDHL, KCNJ4, SOBP, SH2D6, RCOR2, SYNDIG1, RP11-635O16.1, IGSF21, POU2AF2, HMX2, KCNH2, PSD2, MTCO2P12, KCNA2, ANO7, HPCA, CTNNA2, PDSS2, RGS13, COL11A2, CHAT,
ATG5, FEZF1, NCAM1, NHLH1, LZTS1, IGKV2OR2-10, NOXO1, MYT1, GNG13, FNDC5, AZGP1P1, CDK5R2, TNNI1, PDZD4, DPYSL5, XKR7, PIMREG, DEFA6, MYBPC2, GPC2, DRD2, OLIG2, TMPRSS5, TRPM5, COL9A3,
SRPK3, GJC3, EMILIN3, AASDHPPT, CRMP1, HEPACAM2, HMX3, RASD2, PDE2A, OR14A16, HTR3E, KCNC1, HOXC4, RSPO4, RP4-604G5.3, SEPTIN3, AC245015.1, CCDC92B, HS6ST3, PRAME, ESPN, CRHR1, IL17RB, LRRC56, KLHDC8A,
NKX2-4, RBM38, SLC18A3, NYAP1, PGBD4P5, SLIT1, ASCL2, B4GALNT4, SLC8A2, HRH3, ARNT2, PLEKHG5, TSPOAP1, BMX, STMN3, KCNQ4, TMEM151B, CBFA2T2, RBFOX1, POU2F3, POU4F1, DLGAP3, ACTL6B, EFNA3, GRM2,
MAGEA9B, HES6, CAMKV, CNPY1, IGLV11-55, HOXC5, NCAN, FAM222A, DSCAML1, BTBD17, SEMA6C, ARHGEF19, RP11-834C11.12, KIF1A, BRSK2, LRRC14B, MCF2L, CLPSL2, NXPH4, MTRES1, ADORA1, TMEM121B, RAB39A, SPSB4, RP11-169D4.4,
L1CAM, DGKZ, USP28, PSD, HMGB3P13, IGHVII-60-1, MAPK8IP2, ISM2, SCRT1, ATP2B2, NKAIN1, QRSL1, CCDC188, LINGO1, TNFRSF25, NEUROD6, NMU, SAP25, AZGP1, DLAT, RUNDC3A, HLA-DPB2, RASSF6, RP11-1109M24.7, AVIL,
ACKR3, CAMKK1, RIMBP2, HOXC9, GAL3ST3, NEFH, GOLGA7B, CACNA1B, MT3, MARCKSL1, MAPK8IP1, MSANTD4, TFDP1, NAALADL1, SLC29A1, IGHVII-78-1, KMT5C, EN2, CNR1, RP11-555K2.2, SRCIN1, RTN4R, WSCD1, CNIH2, TAS1R3,
SLC67A1, BMP7, NRTN, MPP2, CDH22, TAMALIN, RPL5P19, RIMS3, SCGB1D2, NKAPD1, NTN3, APBA2, BRSK1, ABCC8, RGS8, RP3-359N14.1, ARHGAP20, SCAMP5, LMAN1L, MIR9-1HG, MEX3A, CHST8, RHBDL3, IGHVII-62-1, TSHZ1,
ADGRB2, HDAC2, TMEM198, USP41P, IGHVII-53-1, MACROD1, LOC102724560, PLCXD3, KCNQ2, CNP, FOXO6, ACAP3, SV2B, HOXA10, CYP4F27P, TMEM74, PDIA2, ATOH1, RIPPLY2, UBE2QL1, HOXC6, ARHGAP4, TUBB2B, AP006294.2, SCG3,
ANKRD13B, CHRNB2, KIF19, PODXL2, FITM1, CENPV, SMIM18, PLEKHB1, STX16-NPEPL1, FBLL1, TLCD3B, DLL3, SPIB, SULT4A1, TIGD3, LYPLA1, FAR2P4, FAM110A, PCP4, CBFA2T3, NPPA, CELF3, KCNH3, LMNTD2, RAC3,
DGKI, CRHR2, DPYSL3, HMGB1P1, SNAP25, ZW10, GPR6, SNAP91, LSM14B, KCNB2, ELMOD1, SS18L1, TMPRSS6, CTD-2545M3.6, LARGE2, CBLN1, HOXD3, CEACAMP5, MAST2, MADD, PCMTD2, GAB2, RAB11FIP4, CDC25B, PAQR4,
ATP8A2, KLHDC3, NF1P10, SEC14L1, CYP4F32P, CBLN2, SOWAHA, ATP1A3, SYT7, AL022067.1, SRL, UNC13A, CCDC14, IGSF8, OVOL3, KIF5A, VSTM2B, GNAT3, MNX1, CELSR3, IRAG2, RNF187, SKOR1, MACROH2A2, JAG2
